# protein myristoylation

Organism: Homo sapiens
Source: Gene Ontology annotations
Aspect: biological process
Evidence codes: TAS traceable author statement

The covalent attachment of a myristoyl group to a protein.

Genes annotated directly (1):
- NMT1 (N-myristoyltransferase 1): involved in, TAS

Further genes annotated to more specific terms (3):
- NMT2 (N-myristoyltransferase 2)
- PPM1A (protein phosphatase, Mg2+/Mn2+ dependent 1A)
- PPM1B (protein phosphatase, Mg2+/Mn2+ dependent 1B)

Identifier: GO:0018377
Synonyms: protein amino acid myristoylation
Parent terms: is a protein lipidation; is a protein acylation
Child terms with annotated genes: N-terminal protein myristoylation (4)
